Organism: Homo sapiens
Source: Harmonizome dataset PFOCR Pathway Figure Associations 2024
Set type: pathway
Association: protein-pathway associations extracted from figures in published literature
Measurement: association by literature curation

Genes (14):
- AURKA (aurora kinase A)
- CITED2 (Cbp/p300 interacting transactivator with ED-rich tail 2)
- EBP (EBP cholestenol delta-isomerase)
- EDN3 (endothelin 3)
- KLF6 (KLF transcription factor 6)
- MYBL2 (MYB proto-oncogene like 2)
- NCOR1 (nuclear receptor corepressor 1)
- PTEN (phosphatase and tensin homolog)
- RAB4A (RAB4A, member RAS oncogene family)
- SAP30 (Sin3A associated protein 30)
- SF3B3 (splicing factor 3b subunit 3)
- SMARCC2 (SWI/SNF related BAF chromatin remodeling complex subunit C2)
- TLE2 (TLE family member 2, transcriptional corepressor)
- TRIM28 (tripartite motif containing 28)

Gene set: PMC2277413__F4
Gene Network A (Pathway Figure Optical Character Recognition, )
Study: PMC2277413
Link: https://pfocr.wikipathways.org/figures/PMC2277413__F4.html
